Organism: Caenorhabditis elegans
Source: Gene Ontology annotations
Aspect: biological process
Evidence codes: IBA biological aspect of ancestor

Genes annotated directly: involved in, IBA (4):
gale-1 C01B4.6 Y19D10A.16 ZK1058.3

GO term: beta-D-galactose catabolic process via UDP-galactose, Leloir pathway
The chemical reactions and pathways resulting in the breakdown of beta-D-galactose, via the intermediate UDP-galactose.
Identifier: GO:0033499
Synonyms: galactose breakdown via UDP-galactose; galactose catabolism via UDP-galactose; galactose degradation via UDP-galactose; Leloir Pathway
Parent terms: is a galactose catabolic process; is a organophosphate metabolic process; is a carbohydrate derivative metabolic process
